Organism: Mus musculus
Source: Gene Ontology annotations
Aspect: biological process
Evidence codes: IBA biological aspect of ancestor; IEA electronic annotation; IMP mutant phenotype; ISO sequence orthology; ISS sequence or structural similarity

Genes annotated directly (6):
- Aspm (abnormal spindle microtubule assembly): acts upstream of or within, IMP (occurs in neurecto-epithelial cell; occurs in telencephalon) PMID:16798874
- Spout1 (SPOUT domain containing methyltransferase 1): involved in, ISS; IBA; IEA; ISO
- Gpsm2 (G-protein signalling modulator 2 (AGS3-like, C. elegans)): involved in, ISS; IEA; ISO
- Tbccd1 (TBCC domain containing 1): involved in, ISS; IBA; IEA; ISO
- Pafah1b1 (platelet-activating factor acetylhydrolase, isoform 1b, subunit 1): acts upstream of or within, IMP (occurs in cochlear inner hair cell; occurs in organ of Corti) PMID:23533177
- Akap9 (A kinase anchor protein 9): involved in, ISS; IBA; ISO

GO term: maintenance of centrosome location
Any process in which a centrosome is maintained in a specific location within a cell and prevented from moving elsewhere.
Identifier: GO:0051661
Parent terms: is a centrosome localization; is a maintenance of organelle location
